Organism: Homo sapiens
Source: miEAA, miRTarBase mature

microRNAs (22):
- hsa-miR-3151-5p
- hsa-miR-6819-5p
- hsa-miR-6742-5p
- hsa-miR-6812-5p
- hsa-miR-4302
- hsa-miR-608
- hsa-miR-4472
- hsa-miR-876-3p
- hsa-miR-29a-3p
- hsa-miR-2115-3p
- hsa-miR-4447
- hsa-miR-4483
- hsa-miR-342-5p
- hsa-miR-6796-5p
- hsa-miR-4664-5p
- hsa-miR-181b-5p
- hsa-miR-491-5p
- hsa-miR-1293
- hsa-miR-4651
- hsa-miR-6737-5p
- hsa-miR-195-5p
- hsa-miR-6747-5p

microRNA set: ELN
